PMC8961674-Table7.XLSX-Diseases-Genes HS MAP3K14
Homo sapiens, Enrichr library Rummagene kinases

Study: PMC8961674
Set type: gene sets mined from supplementary tables of open-access papers
Resource: https://rummagene.com/

Genes (36):
- AIPL1 (AIP like 1 HSP90 co-chaperone)
- BEST1 (bestrophin 1)
- CABP4 (calcium binding protein 4)
- CFH (complement factor H)
- CNGA1 (cyclic nucleotide gated channel subunit alpha 1)
- CNGB1 (cyclic nucleotide gated channel subunit beta 1)
- CNGB3 (cyclic nucleotide gated channel subunit beta 3)
- DTHD1 (death domain containing 1)
- FSCN2 (fascin actin-bundling protein 2, retinal)
- GNAT1 (G protein subunit alpha transducin 1)
- GNAT2 (G protein subunit alpha transducin 2)
- GPR179 (G protein-coupled receptor 179)
- GRK1 (G protein-coupled receptor kinase 1)
- GUCA1A (guanylate cyclase activator 1A)
- GUCA1ANB-GUCA1A (GUCA1ANB-GUCA1A readthrough)
- GUCA1B (guanylate cyclase activator 1B)
- GUCY2D (guanylate cyclase 2D, retinal)
- IMPG1 (interphotoreceptor matrix proteoglycan 1)
- IMPG2 (interphotoreceptor matrix proteoglycan 2)
- KCNV2 (potassium voltage-gated channel modifier subfamily V member 2)
- NR2E3 (nuclear receptor subfamily 2 group E member 3)
- PDE6A (phosphodiesterase 6A)
- PDE6B (phosphodiesterase 6B)
- PDE6C (phosphodiesterase 6C)
- PDE6G (phosphodiesterase 6G)
- PDE6H (phosphodiesterase 6H)
- PRPH2 (peripherin 2)
- RBP3 (retinol binding protein 3)
- RD3 (RD3 regulator of GUCY2D)
- RDH12 (retinol dehydrogenase 12)
- RDH5 (retinol dehydrogenase 5)
- RGR (retinal G protein coupled receptor)
- RHO (rhodopsin)
- RPE65 (retinoid isomerohydrolase RPE65)
- SAG (S-antigen visual arrestin)
- USH2A (usherin)
